# Thex_454, allen brain

Organism: Homo sapiens
Source: Human Reference Atlas ASCT+B tables
Organ: allen brain
References: Siletti, Kimberly et al. 2022. "Transcriptomic diversity of cell types across the adult human brain." bioRxiv. https://doi.org/10.1101/2022.10.12.511898; https://doi.org/10.1101/2022.10.12.511898

Gene markers (2):
- AP000331.1
- TAFA4 (TAFA chemokine like family member 4)

Located in: thalamus
